# Weaver syndrome

Organism: Homo sapiens
Source: Enrichr library Rare Diseases GeneRIF ARCHS4 Predictions
Set type: genes associated with a disease
Resource: https://www.ncbi.nlm.nih.gov/gene/about-generif

Genes (200):
PTBP3, BLM, PLK4, FANCI, MCM2, BUB1, HCFC1, SNRNP200, CCNA2, PPP4R3A, HNRNPD, MDC1, QSER1, EIF4B, USP1, PDS5A, MDN1, RIF1, PARP1, RBM15, HSPD1, RBM12, CHD1, PRKDC, HUWE1,
MCM3, MCM8, TCF20, SUPT16H, ESPL1, TMPO, NUP205, NCAPH, NPM1, LRPPRC, XPO5, KIF11, BIRC6, RCC2, TPR, POLE, CAD, EXO1, HNRNPU, CHD4, CDCA5, RNF169, KIF4A, MTOR, HNRNPA3,
TOPBP1, MCM10, SYNCRIP, NUP98, BCOR, CCT3, SSRP1, STIL, ETF1, TOP2A, CTPS1, EIF3A, UBR5, UBA2, XPOT, NAA50, NCAPG2, ASPM, KIFC1, XRCC5, U2SURP, RFWD3, KDM1A, KIF2C, CDCA2,
IARS1, CSE1L, KNTC1, UBR4, TRRAP, NCAPD2, HNRNPR, TTF2, SMC4, URI1, RFC3, RACGAP1, MKI67, CAPRIN1, POLA1, ABCE1, NDC1, TARS1, BUB1B, DHX15, NUP188, CCT6A, UBP1, LARP1, SRSF1,
HNRNPA2B1, NOLC1, TAF4B, MCM7, G3BP1, RRP1B, PCNA, ANAPC1, HNRNPF, SP1, CNOT1, DTL, HEATR1, IPO5, CCT8, DDX21, SERBP1, TRIP12, TSR1, E2F8, SMARCC1, NUP58, CEP350, RRM1, CHAF1A,
ORC1, BAZ1B, GCN1, KPNB1, PAICS, CDC6, DKC1, ICE1, RAD21, NUFIP2, ARHGAP19, CKAP5, PDCD11, SMC1A, LBR, NUP210, SLC38A1, WDHD1, BCLAF1, KIF14, PRC1, DEPDC1, TPX2, TICRR, LARP4,
SMC2, DHX9, CEP85, UTP20, NCAPD3, KIF23, SF3B3, XPO1, RANBP2, LMNB1, NEMP1, PRPF8, SRPK1, CHML, NUP153, SFPQ, HAUS6, ARHGAP11A, NONO, ATAD2, NCAPG, USP24, ELK4, NOP14, MCM6,
TIMELESS, WAPL, MCM4, KDM3B, SPAG5, BRCA1, PPP1CC, TASOR2, GART, INCENP, EIF3B, EPRS1, NUSAP1, CDC25A, ILF3, MED13, DEK, AHCTF1, DHFR, NUP50, SMG1, IPO7, NSD2, USP7, RUMY4
